Organism: Mus musculus
Source: miEAA, GO Annotations indirect mature

microRNAs (15):
mmu-miR-1192, mmu-miR-495-3p, mmu-miR-501-5p, mmu-miR-129-5p, mmu-miR-147-3p, mmu-miR-802-5p, mmu-miR-669n, mmu-miR-673-5p, mmu-miR-27a-3p, mmu-miR-692, mmu-miR-27b-3p, mmu-miR-210-3p, mmu-let-7b-5p, mmu-miR-698-3p, mmu-miR-425-5p

microRNA set: sodium-independent organic anion transport (GO:0043252)
